Organism: Rattus norvegicus
Source: PANTHER Pathway, Enrichment Map gene sets
Note: members projected from human orthologs

Genes (1):
- Psat1 (phosphoserine aminotransferase 1)

Pathway: Vitamin B6 metabolism
Identifier: P02787
